Organism: Homo sapiens
Source: miEAA, GO Annotations indirect mature

microRNAs (44):
- hsa-miR-6870-5p
- hsa-miR-3189-5p
- hsa-miR-4302
- hsa-miR-6733-3p
- hsa-miR-128-1-5p
- hsa-miR-6895-3p
- hsa-miR-4742-3p
- hsa-miR-6777-3p
- hsa-miR-7111-5p
- hsa-miR-1909-3p
- hsa-miR-30e-3p
- hsa-miR-30a-3p
- hsa-miR-4276
- hsa-miR-5698
- hsa-miR-21-3p
- hsa-miR-128-2-5p
- hsa-miR-486-5p
- hsa-miR-1976
- hsa-miR-6795-5p
- hsa-miR-664a-3p
- hsa-miR-6499-5p
- hsa-miR-6722-3p
- hsa-miR-30d-3p
- hsa-miR-4289
- hsa-miR-21-5p
- hsa-miR-885-5p
- hsa-miR-4632-3p
- hsa-miR-6781-5p
- hsa-miR-6845-3p
- hsa-miR-587
- hsa-miR-6731-5p
- hsa-miR-6887-5p
- hsa-miR-3175
- hsa-miR-8085
- hsa-miR-6848-3p
- hsa-miR-6843-3p
- hsa-miR-6132
- hsa-miR-181d-3p
- hsa-miR-335-5p
- hsa-miR-221-5p
- hsa-miR-6836-5p
- hsa-miR-4723-5p
- hsa-miR-8073
- hsa-miR-558

microRNA set: ductus arteriosus closure (GO:0097070)
